# Odontogenic myxoma

Organism: Homo sapiens
Source: Enrichr library Rare Diseases GeneRIF ARCHS4 Predictions
Set type: genes associated with a disease
Resource: https://www.ncbi.nlm.nih.gov/gene/about-generif

Genes (200):
DAB2, LRP10, PIP5K1C, PLOD3, ARHGAP31, PLOD1, PXDN, ACP2, MYH9, SEC61A1, PDGFRB, ITGA5, C1S, TPCN1, QSOX1, FKBP10, EPAS1, COL18A1, UBTD1, ANPEP, CRIM1, SLC15A3, LAMA4, COL16A1, ARHGEF11,
RAB11FIP5, MINK1, CTSA, CD68, METRNL, SELENON, SQSTM1, SPHK1, LASP1, APLP2, EFEMP2, MMP14, NRP1, PLXNB2, CD14, LRP1, ITGB1, HTRA1, ATRN, HSPG2, SLC16A3, SDF4, MGAT4B, LAMB2, RCN3,
VIM, PCOLCE, SLC39A7, GAA, COL6A1, CD151, NUCB1, TPP1, NOMO1, COL6A2, SH3PXD2A, CYFIP1, COL4A2, CD81, PALM2AKAP2, GNAI2, FCGRT, CD276, ITGB5, ADM, SIRPA, VASN, NID1, SCARB2, RRBP1,
IL6ST, CD93, SNX33, LTBP2, SH3PXD2B, RRAS, TGFBR2, OSMR, CDC50A, SLC12A4, RPS6KA2, GASK1B, EMILIN1, EHD2, TSPAN9, HMOX1, TNS3, ADGRA2, PRKACA, PARVA, FAM20C, MYO1C, CDC42BPB, EXT1, ACVRL1,
FNDC3B, MVP, PPARD, LAMB1, CNOT12, RAB5C, CTSZ, TMBIM1, TMEM127, MRC2, PSAP, ENG, FKBP9, TIMP2, SURF4, NAGLU, IL13RA1, CHMP4B, NOMO2, TRAM2, TLN1, H6PD, CTSD, NBL1, POFUT2,
TTYH3, EVC, DRAM1, FSTL1, C1QC, CDH5, RAB35, CTSB, TWIST2, ARHGEF10L, THBS1, IGFBP4, MAPKAPK2, NDST1, HDLBP, ECE1, NFE2L1, TFE3, GPR107, COL1A2, GNB1, CD63, GRN, IGF2R, PLEKHO2,
MRGPRF, NIBAN2, MAN2B1, CKAP4, TAOK2, ACTN1, HEG1, OLFML2B, FURIN, GAS6, ZC3H7B, CTSK, TBC1D2B, IL1R1, HEXB, PLXND1, ZDHHC5, LAMP1, SMPD1, ADAM9, MGAT1, MYO9B, MYOF, OAF, SEC24D,
GRINA, APP, FN1, STEAP3, TMEM63B, PNPLA6, TGOLN2, SLC39A13, SNX9, MXRA8, LAMC1, CHPF2, TSPAN4, ISY1-RAB43, TPM4, P4HB, TOM1, PXDC1, WDR1, GNS, BDKRB2, C1R, PLEKHM2, CAPNS1, CD248
